Transcription factor: Dref (DNA replication-related element factor)
Species: Drosophila melanogaster
Database: TFLink, small-scale evidence

Targets (20):
- -: chromatin immunoprecipitation assay,electrophoretic mobility shift assay [GTRD,REDfly]; electrophoretic mobility shift assay [REDfly]; PMID 20965965, 27924024, 19150446
- Ant2 (Adenine nucleotide translocase 2): electrophoretic mobility shift assay [REDfly]; chromatin immunoprecipitation assay,electrophoretic mobility shift assay [GTRD,REDfly]; PMID 20965965, 17535248, 27924024
- bib (big brain): electrophoretic mobility shift assay [REDfly]; PMID 20965965, 18760387
- cad (caudal): electrophoretic mobility shift assay [REDfly]; PMID 20965965, 15254275
- Cat (Catalase): electrophoretic mobility shift assay [REDfly]; chromatin immunoprecipitation assay,electrophoretic mobility shift assay [GTRD,REDfly]; PMID 14982956, 20965965, 27924024
- Dref (DNA replication-related element factor): electrophoretic mobility shift assay [REDfly]; PMID 20965965, 12758126; electrophoretic mobility shift assay [REDfly]; PMID 20965965, 12758126
- E2f1 (E2F transcription factor 1): DNase I footprinting,chromatin immunoprecipitation assay,inferred by curator [GTRD,ORegAnno,REDfly]; PMID 9748283, 20965965, 26578589, 27924024
- eIF4A (eukaryotic translation initiation factor 4A): electrophoretic mobility shift assay [REDfly]; chromatin immunoprecipitation assay,electrophoretic mobility shift assay [GTRD,REDfly]; PMID 20965965, 17888422, 27924024
- Fs(2)Ket (Female sterile (2) Ketel): chromatin immunoprecipitation assay,electrophoretic mobility shift assay [GTRD,REDfly]; electrophoretic mobility shift assay [REDfly]; PMID 20965965, 27924024, 18656533
- Gnf1 (Germ line transcription factor 1): electrophoretic mobility shift assay [REDfly]; chromatin immunoprecipitation assay,electrophoretic mobility shift assay [GTRD,REDfly]; PMID 20965965, 17381512, 27924024
- Orc2 (Origin recognition complex subunit 2): chromatin immunoprecipitation assay,electrophoretic mobility shift assay [GTRD,REDfly]; electrophoretic mobility shift assay [REDfly]; PMID 20965965, 27924024, 16343659
- PolA1 (DNA polymerase alpha subunit 1): DNase I footprinting,chromatin immunoprecipitation assay,inferred by curator [GTRD,ORegAnno,REDfly]; PMID 20965965, 8093616, 26578589, 27924024
- PolA2 (DNA polymerase alpha subunit 2): DNase I footprinting,chromatin immunoprecipitation assay,inferred by curator [GTRD,ORegAnno,REDfly]; PMID 8662923, 20965965, 26578589, 27924024
- PolE4 (DNA polymerase epsilon subunit 4): chromatin immunoprecipitation assay,electrophoretic mobility shift assay [GTRD,REDfly]; electrophoretic mobility shift assay [REDfly]; PMID 20965965, 27924024, 19150446
- Prat (Phosphoribosylamidotransferase): genetic interference [REDfly]; chromatin immunoprecipitation assay,genetic interference [GTRD,REDfly]; PMID 20965965, 23357222, 27924024
- Raf (Raf oncogene): DNase I footprinting,chromatin immunoprecipitation assay,inferred by curator [GTRD,ORegAnno,REDfly]; PMID 20965965, 9016631, 26578589, 27924024
- ras (raspberry): DNase I footprinting,chromatin immunoprecipitation assay,inferred by curator [GTRD,ORegAnno,REDfly]; PMID 20965965, 9819433, 26578589, 27924024
- REG (Proteasome regulator gamma): chromatin immunoprecipitation assay,electrophoretic mobility shift assay [GTRD,REDfly]; electrophoretic mobility shift assay [REDfly]; PMID 20965965, 12662925, 27924024
- Sps2 (Selenophosphate synthetase 2): electrophoretic mobility shift assay [REDfly]; PMID 20965965, 15121905
- Tbp (TATA binding protein): chromatin immunoprecipitation assay,electrophoretic mobility shift assay [GTRD,REDfly]; electrophoretic mobility shift assay [REDfly]; PMID 20965965, 11033359, 27924024
